Organism: Mus musculus
Source: MSigDB 2026.2.Mm, GO molecular function

Members (58):
Ackr3 Acvr2a Cd19 Cd22 Cd4 Cd80 Cd8b1 Cdon Cripto Crlf2 Csf2rb Csf2rb2 Cspg4 Cxcr6 Eng Erbb2 Fcrl1 Fcrl5 Gfra3 Gfra4 Ghsr Gpr15 Hjv Igsf1 Il10rb
Il12rb1 Il12rb2 Il17rc Il18rap Il1rap Il2rb Il2rg Il6st Itgav Itgb6 Itgb8 Kdr Lbp Lifr Lilra6 Lrp1 Lrp4 Lrp5 Lrp6 Ngfr Nradd Osmr Pira12 Pira13 Pira2
Pirb Ramp1 Ramp2 Ramp3 Reck Rgma Rgmb Tgfbr3

Set: GOMF_CORECEPTOR_ACTIVITY
coreceptor activity
Exact source: GO:0015026
